# GATA5 (GATA binding protein 5)

Organism: Homo sapiens
Source: ChEA3, ARCHS4 co-expression library
Content: the 300 genes whose expression follows the factor's most closely across public RNA-seq samples

Co-expressed genes (300):
MEP1A, MYO1A, CDHR5, SLC6A19, AMN, XPNPEP2, DPEP1, MOGAT2, ALDOB, CDHR2, PRAP1, ACE2, SLC5A1, BTNL3, TM6SF2, CPO, GUCA2A, TMIGD1, SLC10A2, ENPEP, FABP2, ITLN2, APOBEC1, MEP1B, ANPEP,
RBP2, SI, DEFA6, MTTP, SLC39A5, ACE, SLC7A9, APOA4, CLCA1, DGAT1, ADGRG7, TMEM253, CREB3L3, PHGR1, GBA3, NAALADL1, BTNL8, GUCY2C, GATA4, MISP, HNF4G, GUCA2B, FABP6, SLC13A2, SLC23A1,
REEP6, CLRN3, SLC15A1, BAIAP2L2, SELENOP, TM4SF20, CHP2, DHRS11, CES2, EPS8L3, PRR15L, DEFA5, HEPH, ENTPD8, APOA1, ERICH4, GNA11, MUC17, KHK, SLC5A9, VIL1, CDX1, GSTA1, ADAMDEC1, SPINK4,
NHERF4, CLDN15, OAT, NLRP6, ISX, MUC13, PLA2G2A, PLCB3, TMEM82, MGAM, IHH, PLS1, SLC5A12, TUBAL3, SULT1A2, CDC42EP5, MUC3A, ZG16, EPCAM, PPP1R14D, HHLA2, CUBN, ENPP7, GPA33, CYP4F12,
PLA2G12B, KCNJ13, ACSL5, ARHGEF16, CDH17, SDCBP2, LGALS4, C3orf85, GATA6, TSPAN8, KRT20, URAD, HNF4A, MMP15, CCL25, PCK2, TDP2, CGN, REG3A, PTPRH, NKX2-5, DOK4, AOC1, CYP4F2, LRRC66,
REG4, MALRD1, PLB1, TMEM92, NR1I2, CDX2, CLDN7, CYP2C18, TFF3, USH1C, TRIM15, AKR7A3, GIPC2, ALPI, HKDC1, ACY1, MGAT4B, PBLD, PYY, PRR15, PTGR1, SLC7A7, AFP, MYO15B, FABP1,
APOC3, SLC28A1, RAB17, HSD11B2, ANO9, DQX1, HEBP1, FAM3B, LRRC19, SLC51B, DPP4, SLC9A3, MS4A10, CCL15-CCL14, TMEM54, PRSS8, MALL, COL18A1, MAOA, SOWAHA, EPS8L2, MICALL2, MYH6, ACADS, SMIM24,
TBX20, TPRN, PEPD, CAPN5, AGPAT2, ST6GALNAC1, LGR4, LCT, UNC5CL, GSTA2, SLC1A1, PLEKHG6, FUT3, DMBT1, MYO1D, CAMK2D, TMEM37, ABCG2, RBBP8NL, MTMR11, SLC34A3, DDC, LGALS2, MYL4, TBX10,
MYH14, SLC13A1, FMO1, ST14, BAMBI, AKT2, NKX2-6, MYO7B, CBLC, IL22RA1, CYP2J2, MDK, AMHR2, C1QTNF12, SLC17A4, NBL1, UNC93A, TCN2, SPINT1, SEMA4G, SUSD2, HMGCS2, SULT1A4, HDHD3, TREH,
KEL, PKP2, ESRRA, KRT19, OLFM4, ACAA2, CLDN3, SMPD3, GJA3, SMAD6, CORO2A, TJP3, VTN, ESPN, EPHX2, PKDCC, TST, SLC36A1, TKFC, PRSS35, TMEM141, TMEM139, GPR160, PPP1R16A, NR2F6,
CYBRD1, S100A13, ATP1A1, SLC3A1, HBG2, HSD17B11, PHETA1, LRRN4, PAF1, KIAA2013, TMEM207, TMEM45B, NEURL1B, MYO5B, TMEM120A, RPS16, GDA, TAFA4, MYL7, SLC39A4, KCNK5, FOXA3, ARSDP1, LAMA1, ACTN4,
ELMO3, SLC6A8, PLEKHG2, FGB, NHSL3, CALML4, SLC46A3, UGT2B17, ANKRD9, MYRFL, GMDS, INPP5J, CAMSAP3, FAM3D, SLC12A7, PCK1, SEMA3B, GPRIN2, PITX2, SMLR1, SLC44A4, CBR1, IGHA2, VILL, APOB
